GO term: succinate transmembrane transporter activity
Species: Schizosaccharomyces pombe
Database: Gene Ontology annotations
Description: Enables the transfer of succinate, the dianion of ethane dicarboxylic acid, from one side of a membrane to the other.
Identifier: GO:0015141
Parent terms: is a C4-dicarboxylate transmembrane transporter activity
Child terms with annotated genes: succinate:proton symporter activity (1)
Aspect: molecular function
Evidence codes: IMP mutant phenotype

Genes annotated directly (1):
- mae1 (plasma membrane malate/succinate:proton symporter Mae1): enables, IMP PMID:8750236
